Organism: Mus musculus
Source: miEAA, miRTarBase mature

microRNAs (16):
mmu-miR-130a-3p, mmu-miR-130b-3p, mmu-miR-139-5p, mmu-miR-181a-5p, mmu-miR-301a-3p, mmu-miR-301b-3p, mmu-miR-3075-5p, mmu-miR-3082-5p, mmu-miR-338-3p, mmu-miR-3962, mmu-miR-5135, mmu-miR-665-3p, mmu-miR-673-3p, mmu-miR-706, mmu-miR-709, mmu-miR-721

microRNA set: Inpp5e
